microRNA set: Evasion of Oncogene Induced Senescence Due to p16INK4A Defects
Species: Homo sapiens
Database: miEAA, miRPathDB Reactome mature

microRNAs (18):
hsa-miR-1-5p, hsa-miR-124-3p, hsa-miR-145-5p, hsa-miR-15b-5p, hsa-miR-193b-3p, hsa-miR-195-5p, hsa-miR-216b-5p, hsa-miR-29a-3p, hsa-miR-34a-5p, hsa-miR-34b-3p, hsa-miR-34b-5p, hsa-miR-34c-5p, hsa-miR-449a, hsa-miR-497-5p, hsa-miR-506-3p, hsa-miR-5197-5p, hsa-miR-615-3p, hsa-miR-6790-3p
